Relations of Homo sapiens ARMCX2 in MSigDB transcription factor motif sets, through Pathway Commons

ARMCX2 has its expression controlled by ATF6; ATP12A; LEF1; MYC; TCF3; XBP1; ZEB1.